Organism: Homo sapiens
Source: Enrichr library DepMap WG CRISPR Screens Broad CellLines 2019
Set type: genes whose CRISPR knockout reduces the fitness of a cancer cell line
Resource: https://depmap.org/

Genes (317):
DOCK5, CERS2, POMP, NGDN, RAB18, TAF3, ELOVL1, EXOC2, FBXO42, TRMT61A, ILK, ABT1, RPIA, PIGX, TRNP1, CCNL2, RBIS, MED27, COP1, PGP, PDZK1IP1, GGT1, TAF1A, OVCA2, ELAVL1,
FANCF, KRAS, RBM15, CDK4, EEF1E1, ELOF1, GTF2I, ANKRD17, BRD8, LCE1E, ITGB5, TNPO1, OPA1, MCM10, DDN, DNM1, DPPA2, TXNDC17, ARPC2, TMEM240, RHEB, UGT1A7, TIPARP, LSM10, GTF2H2,
MSRB1, CLCC1, SMARCA5, TGIF1, MINDY2, INTS12, C3orf38, HSD11B2, MRGPRE, CDC25B, PFKP, CPAMD8, HNRNPCL1, BRD2, SAMD4A, BPTF, CSNK2A1, YPEL1, MED31, VPS72, ARID2, TSC22D2, KIAA1143, RBM4, TRIM49C,
WWTR1, CCDC51, FGFR1OP2, INO80B, TRIP13, UBE2T, ARHGEF7, ITGAV, TBP, SETD5, EFR3A, DROSHA, ZBTB7A, ENSA, KRTAP19-3, GOLGA6L10, EAF1, RAF1, DPH2, IPO5, LAMTOR1, BBLN, CHTF18, ACTR3, TEPSIN,
NSRP1, CCDC144A, RAB10, COG7, ERCC4, PRKAR1A, NAGLU, YBX3, BCCIP, ARMC6, BRIP1, C1orf74, PRAMEF17, EPS8L3, HS6ST1, SLC16A5, BSG, CDH2, SEPTIN9, PSPC1, DNAJC21, SGPP1, CCDC6, BRAT1, RPE65,
ATP5PO, KRTAP21-1, WRAP53, ZC3H13, ABCG1, TRMT10C, ALG5, MPHOSPH6, MUS81, RHOC, DSCC1, RAC3, OR7G2, JUN, SPTSSA, EPC2, SLC25A25, COG6, POLQ, SSB, PPIAL4D, TAF12, EPC1, IGSF3, NUFIP1,
GPR61, OSBP, VDAC1, XYLT2, FANCM, HSPA8, ELOA, PTMA, BET1, PTPN1, OR1E2, RRAGC, DERL2, PRCC, RAB1B, LENG1, ACOT12, FOSL1, DDX39B, VPS54, ACACA, CCDC78, BIRC6, PRP4K, GLRX3,
ZNF24, DET1, RHPN1, CMIP, OR3A3, TRMT6, MSL1, MRPS28, SPTLC2, FAM219A, LMAN2, LLPH, MOK, XRCC1, YWHAE, UBE2O, CHCHD3, EIF3J, GPI, UGCG, LIN52, PI4KB, E2F3, DHX38, SEPHS1,
MT2A, UFSP2, TMEM41B, TTF1, SLBP, ADAT3, FIS1, RITA1, RANBP1, PKN2, TVP23C, ARHGAP11B, NEK2, ZC3H11A, PABIR1, PRODH2, ATXN10, PRPF39, PPP1CC, CTDNEP1, SLC4A5, AHCYL1, MBD3L2, RAB11A, MGRN1,
NSMCE4A, CCDC12, RNASEH2A, KLHDC8A, FLII, VCL, POLR1G, ASF1B, USH1G, CRK, KPNA6, RBX1, GABPB1, YAP1, CYFIP1, STK11, EED, YWHAZ, PTTG1, PXN, FBXW11, FOXL2, SLC2A1, VPS36, IDH3A,
LCN10, LINC02875, TRAPPC2L, TMEM82, RPP25L, PTPRU, PDS5A, AAAS, ELMO2, LIMS1, ACD, PLAC8, NUP58, GTF3C3, DDX19B, MEAF6, SYNCRIP, RFFL, STT3B, DNAJA1, TEFM, SLX9, HK2, ANKRD54, TNS3,
PFDN4, WASHC3, PAICS, UCHL5, SYT15, PSAT1, KRTDAP, CSH2, RELA, ZNF593, TEAD4, MAD2L1BP, SLC3A2, RHOA, SYVN1, FSAF1, EAPP, UBIAD1, SLC16A3, ESPN, MCRS1, ODR4, DDA1, AIP, TIGD1,
PALB2, RSU1, SLC39A10, CBLN1, ARID3A, GPHRA, YJEFN3, RFWD3, MEN1, H2AC7, HCRTR1, TIPRL, ANKRD11, YTHDF2, QRICH1, PFAS, PSMF1

Gene set: Calu-1
